Set: PMC2841835__F1
Species: Homo sapiens
Database: Harmonizome dataset PFOCR Pathway Figure Associations 2024
Description: Host defence signaling pathways in Caenorhabditis elegans model (Pathway Figure Optical Character Recognition, )
Study: PMC2841835
Link: https://pfocr.wikipathways.org/figures/PMC2841835__F1.html
Set type: pathway
Association: protein-pathway associations extracted from figures in published literature
Measurement: association by literature curation

Genes (7):
- AKT1 (AKT serine/threonine kinase 1)
- AKT2 (AKT serine/threonine kinase 2)
- DAPK1 (death associated protein kinase 1)
- PDK1 (pyruvate dehydrogenase kinase 1)
- RACK1 (receptor for activated C kinase 1)
- SGK1 (serum/glucocorticoid regulated kinase 1)
- TPH1 (tryptophan hydroxylase 1)
